GO term: positive regulation of motile cilium assembly
Species: Sus scrofa
Database: Gene Ontology annotations
Description: Any process that activates or increases the frequency, rate or extent of motile cilium assembly.
Identifier: GO:1905505
Parent terms: is a positive regulation of cilium assembly; is a regulation of motile cilium assembly
Regulates: positively regulates motile cilium assembly
Aspect: biological process
Evidence codes: IEA electronic annotation

Genes annotated directly (1):
- ZMYND10 (zinc finger MYND-type containing 10): involved in, IEA
